Organism: Macaca mulatta
Source: Gene Ontology annotations
Aspect: molecular function
Evidence codes: IBA biological aspect of ancestor; IEA electronic annotation

Genes annotated directly (1):
- BPGM: enables, IEA; IBA

Genes annotated directly: enables, IEA (4):
PGAM2 PGAM1 LOC696959 LOC714548

GO term: bisphosphoglycerate mutase activity
Catalysis of the reaction: 3-phospho-D-glyceroyl phosphate = 2,3-bisphospho-D-glycerate.
Identifier: GO:0004082
Parent terms: is a intramolecular phosphotransferase activity
